neuropilin signaling pathway (GO:0038189)
Mus musculus, miEAA, GO Annotations indirect mature

microRNAs (9):
mmu-miR-24-3p, mmu-miR-133a-3p, mmu-miR-340-5p, mmu-miR-124-3p, mmu-miR-324-3p, mmu-miR-200a-3p, mmu-miR-1a-3p, mmu-miR-330-5p, mmu-miR-301b-3p
